NONHSAG039340
Homo sapiens, miEAA, NPInter mature

microRNAs (4):
hsa-miR-362-5p hsa-miR-329-3p hsa-miR-374b-3p hsa-miR-374a-3p
